leukodystrophy
Homo sapiens, Enrichr library OMIM Expanded

Set type: genes associated with a disease
Resource: http://www.omim.org/downloads

Genes (85):
- ADCY1 (adenylate cyclase 1)
- ADCY2 (adenylate cyclase 2)
- ADCY5 (adenylate cyclase 5)
- ADORA2A (adenosine A2a receptor)
- ADRB2 (adrenoceptor beta 2)
- AHR (aryl hydrocarbon receptor)
- AIP (AHR interacting HSP90 co-chaperone)
- AKAP13 (A-kinase anchoring protein 13)
- APC (APC regulator of Wnt signaling pathway)
- ARHGEF4 (Rho guanine nucleotide exchange factor 4)
- ARNT (aryl hydrocarbon receptor nuclear translocator)
- AXIN2 (axin 2)
- BUB1 (BUB1 mitotic checkpoint serine/threonine kinase)
- CAV1 (caveolin 1)
- CAV3 (caveolin 3)
- CCND1 (cyclin D1)
- CDK1 (cyclin dependent kinase 1)
- CDX2 (caudal type homeobox 2)
- CEBPA (CCAAT enhancer binding protein alpha)
- CGA (glycoprotein hormones, alpha polypeptide)
- CREB1 (cAMP responsive element binding protein 1)
- CREBBP (CREB binding lysine acetyltransferase)
- CRHR1 (corticotropin releasing hormone receptor 1)
- CSNK2A1 (casein kinase 2 alpha 1)
- CSNK2A2 (casein kinase 2 alpha 2)
- CTBP1 (C-terminal binding protein 1)
- CTNNB1 (catenin beta 1)
- CXCR2 (C-X-C motif chemokine receptor 2)
- DRD1 (dopamine receptor D1)
- DRD2 (dopamine receptor D2)
- EGFR (epidermal growth factor receptor)
- EP300 (EP300 lysine acetyltransferase)
- FA2H (fatty acid 2-hydroxylase)
- FOS (Fos proto-oncogene, AP-1 transcription factor subunit)
- FUS (FUS DNA/RNA binding protein)
- GIPC1 (GIPC PDZ domain containing family member 1)
- GJC2 (gap junction protein gamma 2)
- GNAI2 (G protein subunit alpha i2)
- GNAQ (G protein subunit alpha q)
- GNAS (GNAS complex locus)
- GTF2B (general transcription factor IIB)
- HDAC2 (histone deacetylase 2)
- HMGA2 (high mobility group AT-hook 2)
- HNF1A (HNF1 homeobox A)
- HNF1B (HNF1 homeobox B)
- HNF4A (hepatocyte nuclear factor 4 alpha)
- HSP90AA1 (heat shock protein 90 alpha family class A member 1)
- HSPD1 (heat shock protein family D (Hsp60) member 1)
- HYCC1 (hyccin PI4KA lipid kinase complex subunit 1)
- IGF1R (insulin like growth factor 1 receptor)
- IQGAP1 (IQ motif containing GTPase activating protein 1)
- JAK1 (Janus kinase 1)
- JAK2 (Janus kinase 2)
- KPNA2 (karyopherin subunit alpha 2)
- LHB (luteinizing hormone subunit beta)
- LHCGR (luteinizing hormone/choriogonadotropin receptor)
- LMNB1 (lamin B1)
- MEN1 (menin 1)
- NCOR2 (nuclear receptor corepressor 2)
- NFKB1 (nuclear factor kappa B subunit 1)
- NHERF1 (NHERF family PDZ scaffold protein 1)
- NR2F1 (nuclear receptor subfamily 2 group F member 1)
- OPRD1 (opioid receptor delta 1)
- PIK3R1 (phosphoinositide-3-kinase regulatory subunit 1)
- PLAG1 (PLAG1 zinc finger)
- POU2F1 (POU class 2 homeobox 1)
- PPARA (peroxisome proliferator activated receptor alpha)
- PPP2CA (protein phosphatase 2 catalytic subunit alpha)
- PRKACA (protein kinase cAMP-activated catalytic subunit alpha)
- PSAP (prosaposin)
- PTGIR (prostaglandin I2 receptor)
- PTK2 (protein tyrosine kinase 2)
- PTPN13 (protein tyrosine phosphatase non-receptor type 13)
- PTPRK (protein tyrosine phosphatase receptor type K)
- PTPRU (protein tyrosine phosphatase receptor type U)
- RELA (RELA proto-oncogene, NF-kB subunit)
- RGS18 (regulator of G protein signaling 18)
- SMAD1 (SMAD family member 1)
- STAT3 (signal transducer and activator of transcription 3)
- TFAP2A (transcription factor AP-2 alpha)
- THRA (thyroid hormone receptor alpha)
- TREX1 (three prime repair exonuclease 1)
- TSHB (thyroid stimulating hormone subunit beta)
- TSHR (thyroid stimulating hormone receptor)
- VIPR1 (vasoactive intestinal peptide receptor 1)
